Relations of Homo sapiens MIR7-2 in curated interaction databases, through Pathway Commons

MIR7-2 interacts with ADARB1 (BioGRID) [PMID 28431233]; AIMP1 (BioGRID) [PMID 28431233]; AIMP2 (BioGRID) [PMID 28431233]; APOBEC3B (BioGRID) [PMID 28431233]; AQR (BioGRID) [PMID 28431233]; ATF1 (BioGRID) [PMID 28431233]; ATXN2L (BioGRID) [PMID 28431233]; C1QBP (BioGRID) [PMID 28431233]; CELF1 (BioGRID) [PMID 28431233]; DARS1 (BioGRID) [PMID 28431233]; DDX1 (BioGRID) [PMID 28431233]; DDX21 (BioGRID) [PMID 28431233]; DDX23 (BioGRID) [PMID 28431233]; DDX3X (BioGRID) [PMID 28431233]; DDX3Y (BioGRID) [PMID 28431233]; DHX36 (BioGRID) [PMID 28431233]; DHX37 (BioGRID) [PMID 28431233]; EIF2AK2 (BioGRID) [PMID 28431233]; EPRS1 (BioGRID) [PMID 28431233]; ERAL1 (BioGRID) [PMID 28431233]; FAM98A (BioGRID) [PMID 28431233]; FUS (BioGRID) [PMID 28431233]; G3BP2 (BioGRID) [PMID 28431233]; HNRNPA0 (BioGRID) [PMID 28431233]; HNRNPA1 (BioGRID) [PMID 28431233].
MIR7-2 interacts with HNRNPA2B1 (BioGRID) [PMID 28431233]; HNRNPA3 (BioGRID) [PMID 28431233]; HNRNPF (BioGRID) [PMID 28431233]; HNRNPH1 (BioGRID) [PMID 28431233]; HNRNPH2 (BioGRID) [PMID 28431233]; HNRNPH3 (BioGRID) [PMID 28431233]; HNRNPK (BioGRID) [PMID 28431233]; HNRNPL (BioGRID) [PMID 28431233]; HNRNPM (BioGRID) [PMID 28431233]; HNRNPR (BioGRID) [PMID 28431233]; IARS1 (BioGRID) [PMID 28431233]; IGF2BP1 (BioGRID) [PMID 28431233]; IGF2BP2 (BioGRID) [PMID 28431233]; IGF2BP3 (BioGRID) [PMID 28431233]; KARS1 (BioGRID) [PMID 28431233]; KNOP1 (BioGRID) [PMID 28431233]; LARP7 (BioGRID) [PMID 28431233]; LARS1 (BioGRID) [PMID 28431233]; LIN28A (BioGRID) [PMID 28431233]; LIN28B (BioGRID) [PMID 28431233]; LRPPRC (BioGRID) [PMID 28431233]; MARS1 (BioGRID) [PMID 28431233]; MATR3 (BioGRID) [PMID 28431233]; MSI1 (BioGRID) [PMID 28431233]; MSI2 (BioGRID) [PMID 28431233].
MIR7-2 interacts with NOL6 (BioGRID) [PMID 28431233]; NONO (BioGRID) [PMID 28431233]; NUDT21 (BioGRID) [PMID 28431233]; NUFIP2 (BioGRID) [PMID 28431233]; PDCD11 (BioGRID) [PMID 28431233]; PLOD1 (BioGRID) [PMID 28431233]; PTBP1 (BioGRID) [PMID 28431233]; PTBP3 (BioGRID) [PMID 28431233]; PUF60 (BioGRID) [PMID 28431233]; PURA (BioGRID) [PMID 28431233]; QARS1 (BioGRID) [PMID 28431233]; RARS1 (BioGRID) [PMID 28431233]; RBM14 (BioGRID) [PMID 28431233]; RBM14-RBM4 (BioGRID) [PMID 28431233]; RBM4 (BioGRID) [PMID 28431233]; RBMS2 (BioGRID) [PMID 28431233]; RTCA (BioGRID) [PMID 28431233]; RTCB (BioGRID) [PMID 28431233]; SF3B1 (BioGRID) [PMID 28431233]; SF3B2 (BioGRID) [PMID 28431233]; SF3B3 (BioGRID) [PMID 28431233]; SFPQ (BioGRID) [PMID 28431233]; SUGP2 (BioGRID) [PMID 28431233]; SYMPK (BioGRID) [PMID 28431233]; SYNCRIP (BioGRID) [PMID 28431233].
MIR7-2 interacts with TAF15 (BioGRID) [PMID 28431233]; TRA2A (BioGRID) [PMID 28431233]; TRA2B (BioGRID) [PMID 28431233]; U2SURP (BioGRID) [PMID 28431233]; UPF1 (BioGRID) [PMID 28431233]; UTP20 (BioGRID) [PMID 28431233]; YBX1 (BioGRID) [PMID 28431233]; YBX2 (BioGRID) [PMID 28431233]; YBX3 (BioGRID) [PMID 28431233]; ZNF346 (BioGRID) [PMID 28431233].